# DNA helicase activity

Organism: Macaca mulatta
Source: Gene Ontology annotations
Aspect: molecular function
Evidence codes: IBA biological aspect of ancestor; IEA electronic annotation

Unwinding of a DNA helix, driven by ATP hydrolysis.

Genes annotated directly (6):
- BRIP1 (BRCA1 interacting helicase 1): enables, IBA; IEA
- DHX30 (DExH-box helicase 30): enables, IBA
- DHX36 (DEAH-box helicase 36): enables, IBA; IEA
- MRE11 (MRE11 homolog, double strand break repair nuclease): contributes to, IEA
- RAD50 (RAD50 double strand break repair protein): contributes to, IEA
- RUVBL1 (RuvB like AAA ATPase 1): enables, IBA; IEA

Genes annotated directly: enables, IEA (24):
- XRCC5 (X-ray repair cross complementing 5)
- FBH1 (F-box DNA helicase 1)
- RUVBL2 (RuvB like AAA ATPase 2)
- ERCC3 (ERCC excision repair 3, TFIIH core complex helicase subunit)
- SUPV3L1 (Suv3 like RNA helicase)
- SLC25A16 (solute carrier family 25 member 16)
- XRCC6 (X-ray repair cross complementing 6)
- MCM9 (minichromosome maintenance 9 homologous recombination repair factor)
- CHD8 (chromodomain helicase DNA binding protein 8)
- PIF1 (PIF1 5'-to-3' DNA helicase)
- HELB (DNA helicase B)
- MCM3 (minichromosome maintenance complex component 3)
- POLQ (DNA polymerase theta)
- CHD1L (chromodomain helicase DNA binding protein 1 like)
- DDX3X (DEAD-box helicase 3 X-linked)
- BLM (BLM RecQ like helicase)
- RECQL (RecQ like helicase)
- DHX9 (DExH-box helicase 9)
- MCM5 (minichromosome maintenance complex component 5)
- ERCC6L (ERCC excision repair 6 like, spindle assembly checkpoint helicase)
- RECQL5 (RecQ like helicase 5)
- WRN (WRN RecQ like helicase)
- NAV2 (neuron navigator 2)
- F6YRS3

Genes annotated directly: enables, IEA; IBA (5):
- DDX11 (DEAD/H-box helicase 11)
- ERCC2 (ERCC excision repair 2, TFIIH core complex helicase subunit)
- G3BP1 (G3BP stress granule assembly factor 1)
- RTEL1 (regulator of telomere elongation helicase 1)
- TWNK (twinkle mtDNA helicase)

Genes annotated directly: enables, IEA | contributes to, IEA (4):
- MCM2 (minichromosome maintenance complex component 2)
- MCM4 (minichromosome maintenance complex component 4)
- MCM7 (minichromosome maintenance complex component 7)
- MCM6 (minichromosome maintenance complex component 6)

Further genes annotated to more specific terms (18):
- ASCC3 (activating signal cointegrator 1 complex subunit 3)
- CHTF18 (chromosome transmission fidelity factor 18)
- DNA2 (DNA replication helicase/nuclease 2)
- DSCC1 (DNA replication and sister chromatid cohesion 1)
- FANCM (FA complementation group M)
- HELQ (helicase, POLQ like)
- HFM1 (helicase for meiosis 1)
- IGHMBP2 (immunoglobulin mu DNA binding protein 2)
- MCM8 (minichromosome maintenance 8 homologous recombination repair factor)
- RFC2 (replication factor C subunit 2)
- RFC3 (replication factor C subunit 3)
- RFC4 (replication factor C subunit 4)
- RFC5 (replication factor C subunit 5)
- SETX (senataxin)
- SMARCAL1 (SWI/SNF related, matrix associated, actin dependent regulator of chromatin, subfamily a like 1)
- UPF1 (UPF1 RNA helicase and ATPase)
- WRNIP1 (WRN helicase interacting protein 1)
- ZGRF1 (zinc finger GRF-type containing 1)

Identifier: GO:0003678
Synonyms: ATP-dependent DNA helicase activity
Parent terms: is a helicase activity; is a ATP-dependent activity, acting on DNA
Child terms with annotated genes: four-way junction helicase activity (6); single-stranded DNA helicase activity (22); double-stranded DNA helicase activity (3); 3'-5' DNA helicase activity (19); 5'-3' DNA helicase activity (12); forked DNA-dependent helicase activity (2)
